GO term: methyl-branched fatty acid biosynthetic process
Species: Caenorhabditis elegans
Database: Gene Ontology annotations
Description: The chemical reactions and pathways resulting in the formation of methyl-branched fatty acid.
Identifier: GO:1902321
Synonyms: methyl-branched fatty acid anabolism; methyl-branched fatty acid biosynthesis; methyl-branched fatty acid formation; methyl-branched fatty acid synthesis
Parent terms: is a fatty acid biosynthetic process; is a methyl-branched fatty acid metabolic process
Aspect: biological process
Evidence codes: IMP mutant phenotype

Genes annotated directly (3):
- elo-6 (Long chain fatty acid elongase 6): involved in, IMP PMID:15340492
- elo-5 (Long chain fatty acid elongase 5): involved in, IMP PMID:15340492
- sbp-1 (Processed sterol regulatory element binding protein sbp-1): involved in, IMP PMID:15340492
